Organism: Sus scrofa
Source: Gene Ontology annotations
Aspect: biological process
Evidence codes: IBA biological aspect of ancestor; IEA electronic annotation; ISS sequence or structural similarity

Genes annotated directly (1):
- DPP4 (dipeptidyl peptidase 4): involved in, ISS; IEA

Genes annotated directly: involved in, IEA (13):
ABL1, ADGRA2, CDH13, EDN2, FAP, FN1, FSTL1, GREM1, LOC106504268, LOXL2, NRP1, PAXIP1, PLXND1

Genes annotated directly: involved in, IBA (6):
- LOC110260465 (protein S100-A7-like)
- S100A12 (S100 calcium binding protein A12)
- S100A2 (S100 calcium binding protein A2)
- S100A7 (S100 calcium binding protein A7)
- S100A8 (S100 calcium binding protein A8)
- S100A9 (S100 calcium binding protein A9)

Further genes annotated to more specific terms (20):
- EHD4 (EH domain containing 4)
- MIA3 (MIA SH3 domain ER export factor 3)
- SRF (serum response factor)
- CLEC14A (C-type lectin domain containing 14A)
- LGALS8 (galectin 8)
- GPLD1 (glycosylphosphatidylinositol specific phospholipase D1)
- ADTRP (androgen dependent TFPI regulating protein)
- SLIT2 (slit guidance ligand 2)
- PIK3R3 (phosphoinositide-3-kinase regulatory subunit 3)
- RAB13 (RAB13, member RAS oncogene family)
- CCN3 (cellular communication network factor 3)
- ROBO1 (roundabout guidance receptor 1)
- EFNB2 (ephrin B2)
- EPHB4 (EPH receptor B4)
- GAB1 (GRB2 associated binding protein 1)
- MYH9 (myosin heavy chain 9)
- MICALL1 (MICAL like 1)
- SOX18 (SRY-box transcription factor 18)
- EMP2 (epithelial membrane protein 2)
- VEGFA (vascular endothelial growth factor A)

GO term: endothelial cell migration
The orderly movement of an endothelial cell into the extracellular matrix to form an endothelium.
Identifier: GO:0043542
Parent terms: is a cell migration
Child terms with annotated genes: endothelial cell chemotaxis (5); blood vessel endothelial cell migration (18); lymphatic endothelial cell migration (1)
